Phenotype: decreased long bone epiphyseal plate size
Species: Mus musculus
Database: Mouse Genome Informatics, Mammalian Phenotype annotations of single-gene genotypes
Description: reduced size of the cartilaginous center of ossification located at one or both ends of bones between the epiphysis (end) and the diaphysis (shaft) of long bones; longitudinal growth of the bone occurs at the plate during development in children and juveniles
Identifier: MP:0006396
Synonyms: reduced long bone epiphyseal plate size; short long bone epiphyseal plate
Parent terms: is a abnormal long bone epiphyseal plate morphology

Genes whose perturbation gives this phenotype (39):
- Csgalnact1 (chondroitin sulfate N-acetylgalactosaminyltransferase 1): Csgalnact1<tm1.1Migar>/Csgalnact1<tm1.1Migar> PMID:20812917; Csgalnact1<tm1.1Nari>/Csgalnact1<tm1.1Nari> PMID:21148564
- Thrb (thyroid hormone receptor beta): Thrb<tm1Olc>/Thrb<tm1Olc> PMID:17327419
- Poc1a (POC1 centriolar protein A): Poc1a<cha>/Poc1a<cha> PMID:15177549
- Fgf23 (fibroblast growth factor 23): Fgf23<tm1Blan>/Fgf23<tm1Blan> PMID:15579309
- Ihh (Indian hedgehog): Ihh<tm1Amc>/Ihh<+> PMID:15951842
- Papss2 (3'-phosphoadenosine 5'-phosphosulfate synthase 2): Papss2<bm>/Papss2<bm> PMID:5713631; Papss2<bm>/Papss2<bm> PMID:67117
- Tnnt3 (troponin T3, skeletal, fast): Tnnt3<tm2a(KOMP)Wtsi>/Tnnt3<+> PMID:23775847
- Fgfrl1 (fibroblast growth factor receptor-like 1): Fgfrl1<tm1.1Ptew>/Fgfrl1<tm1.1Ptew> PMID:19383940
- Slc10a7 (solute carrier family 10 (sodium/bile acid cotransporter family), member 7): Slc10a7<tm1a(EUCOMM)Hmgu>/Slc10a7<tm1a(EUCOMM)Hmgu> PMID:30082715
- Ggt1 (gamma-glutamyltransferase 1): Ggt1<dwg>/Ggt1<dwg> PMID:19760322
- Ptpn2 (protein tyrosine phosphatase, non-receptor type 2): Ptpn2<tm2.1Ttig>/Ptpn2<tm2.1Ttig> PMID:22590589
- Igf1 (insulin-like growth factor 1): Igf1<tm2Arge>/Igf1<tm2Arge> PMID:19033454
- Zfp521 (zinc finger protein 521): Zfp521<tm1Nohk>/Zfp521<tm1Nohk> PMID:24676388
- Pthlh (parathyroid hormone-like peptide): Pthlh<tm1Hmk>/Pthlh<tm1Hmk> PMID:9391087; Pthlh<tm1Hmk>/Pthlh<+> PMID:15951842; Pthlh<tm1Fbe>/Pthlh<tm1Fbe> PMID:14751559; 1 more
- Glg1 (golgi apparatus protein 1): Glg1<tm1Brle>/Glg1<tm1Brle> PMID:20530870
- Flnb (filamin, beta): Flnb<tm1Vshn>/Flnb<tm1Vshn> PMID:17510210
- Mbtps2 (membrane-bound transcription factor peptidase, site 2): Mbtps2<em2Sapo>/Mbtps2<+> PMID:37797712
- Nppc (natriuretic peptide type C): Nppc<tm1Yog>/Nppc<tm1Yog> PMID:11259675; Nppc<lbab>/Nppc<lbab> PMID:22271248
- Atf2 (activating transcription factor 2): Atf2<tm1Glm>/Atf2<tm1Glm> PMID:8538792
- Alpl (alkaline phosphatase, liver/bone/kidney): Alpl<tm1Jlm>/Alpl<tm1Jlm> PMID:9056646
- Mir140 (microRNA 140): Mir140<tm1.1Asah>/Mir140<tm1.1Asah> PMID:20466812; Mir140<tm1.1Tkob>/Mir140<tm1.1Tkob> PMID:21576357
- Spred2 (sprouty-related EVH1 domain containing 2): Spred2<Gt(XB228)Byg>/Spred2<Gt(XB228)Byg> PMID:15946934
- Clec2d (C-type lectin domain family 2, member d): Clec2d<tm1.1Mgil>/Clec2d<tm1.1Mgil> PMID:18782774
- Tle4 (transducin-like enhancer of split 4): Tle4<tm1.2Dasw>/Tle4<tm1.2Dasw> PMID:25153823
- Kl (klotho): Kl<ecalc1>/Kl<ecalc1> PMID:25860694
- Npr2 (natriuretic peptide receptor 2): Npr2<cn>/Npr2<cn> PMID:5713631; Npr2<tm1Gar>/Npr2<tm1Gar> PMID:15572448
- Aktip (AKT interacting protein): Aktip<tm1a(EUCOMM)Hmgu>/Aktip<tm1a(EUCOMM)Hmgu> PMID:29635765
- Slc37a4 (solute carrier family 37 (glucose-6-phosphate transporter), member 4): Slc37a4<tm1Jyc>/Slc37a4<tm1Jyc> PMID:12925567
- Tmem263 (transmembrane protein 263): Tmem263<em1Gww>/Tmem263<em1Gww> PMID:38241182
- Irs1 (insulin receptor substrate 1): Irs1<tm1Tka>/Irs1<tm1Tka> PMID:10749573; Irs1<Sml>/Irs1<Sml> PMID:20032200; Irs1<Sml>/Irs1<+> PMID:20032200
- Ctsl (cathepsin L): Ctsl<tm1Alpk>/Ctsl<tm1Alpk> PMID:15154914
- Mex3c (mex3 RNA binding family member C): Mex3c<Gt(DD0642)Wtsi>/Mex3c<Gt(DD0642)Wtsi> PMID:22357625
- Slc35a3 (solute carrier family 35 (UDP-N-acetylglucosamine (UDP-GlcNAc) transporter), member 3): Slc35a3<em1Tfric>/Slc35a3<em1Tfric> PMID:37053259
- Fgfr3 (fibroblast growth factor receptor 3): Fgfr3<tm2Wei>/Fgfr3<+> PMID:10200283; Fgfr3<tm5.1Cxd>/Fgfr3<+> PMID:11181569; Fgfr3<tm1.1(FGFR3*)Ytc>/Fgfr3<tm1.1(FGFR3*)Ytc> PMID:28230213; 1 more
- Asah1 (N-acylsphingosine amidohydrolase 1): Asah1<tm1Medin>/Asah1<tm1Medin> PMID:23681708
- Adamtsl2 (ADAMTS-like 2): Adamtsl2<stb>/Adamtsl2<stb> PMID:939824
- Esr1 (estrogen receptor 1 (alpha)): Esr1<tm1Ksk>/Esr1<tm1Ksk> PMID:14753739
- can (cartilage anomaly): can/can PMID:5548212
- B3glct (beta-3-glucosyltransferase): B3glct<tm1.2Nari>/B3glct<tm1.2Nari> PMID:31600785
